# lung non-small cell carcinoma pathway

Organism: Homo sapiens
Source: Rat Genome Database Pathway Ontology annotations
Evidence codes: IEA electronic annotation; TAS traceable author statement

Non-small cell lung carcinoma groups together several non-small cell lung carcinomas. The main types are represented by squamous cell, adeno- and large-cell carcinoma. Alterations in Ras and epidermal growth factor signaling, among others, have been implicated in the condition.

Genes annotated directly (10):
- BRAF (B-Raf proto-oncogene, serine/threonine kinase): TAS PMID:20951313; TAS PMID:21277552; IEA from KEGG
- PIK3CA (phosphatidylinositol-4,5-bisphosphate 3-kinase catalytic subunit alpha): TAS PMID:20951313; TAS PMID:21277552; IEA from KEGG
- PTEN (phosphatase and tensin homolog): TAS PMID:20951313
- ERBB2 (erb-b2 receptor tyrosine kinase 2): TAS PMID:21277552; IEA from KEGG
- MAP2K1 (mitogen-activated protein kinase kinase 1): TAS PMID:20951313; TAS PMID:21277552; IEA from KEGG
- MET (MET proto-oncogene, receptor tyrosine kinase): TAS PMID:20519133; TAS PMID:20951313; TAS PMID:21277552
- TP53 (tumor protein p53): TAS PMID:20951313; IEA from KEGG
- AKT1 (AKT serine/threonine kinase 1): TAS PMID:21277552; IEA from KEGG
- KRAS (KRas proto-oncogene, GTPase): TAS PMID:20951313; IEA from KEGG
- EGFR (epidermal growth factor receptor): TAS PMID:20519133; TAS PMID:20951313; IEA from KEGG

Genes annotated directly: IEA from KEGG (46):
AKT2 AKT3 ARAF BAD CASP9 CCND1 CDK4 CDK6 CDKN2A E2F1 E2F2 E2F3 EGF FHIT FOXO3 GRB2 HRAS MAP2K2 MAPK1 MAPK3 NRAS PDPK1 PIK3CB PIK3CD PIK3CG
PIK3R1 PIK3R2 PIK3R3 PIK3R5 PLCG1 PLCG2 PRKCA PRKCB PRKCG RAF1 RARB RASSF1 RASSF5 RB1 RXRA RXRB RXRG SOS1 SOS2 STK4 TGFA

Identifier: PW:0000705
Synonyms: non-small cell lung cancer pathway; non-small cell lung carcinoma pathway; NSCLC pathway
Parent terms: is a lung cancer pathway
